Organism: Homo sapiens
Source: Harmonizome dataset COMPARTMENTS Text-mining Protein Localization Evidence Scores
Set type: cellular component
Association: protein-cellular component associations from automated text-mining of biomedical literature
Measurement: association by text-mining

Genes (24):
- HSPE1 (heat shock protein family E (Hsp10) member 1)
- DICER1 (dicer 1, ribonuclease III)
- PSG8 (pregnancy specific beta-1-glycoprotein 8)
- ASAP2 (ArfGAP with SH3 domain, ankyrin repeat and PH domain 2)
- SUV39H1 (SUV39H1 histone lysine methyltransferase)
- CHORDC1 (cysteine and histidine rich domain containing 1)
- DCLK3 (doublecortin like kinase 3)
- CD52 (CD52 molecule)
- MSLN (mesothelin)
- TG (thyroglobulin)
- RNASEH2A (ribonuclease H2 subunit A)
- STC1 (stanniocalcin 1)
- IGHV3-30 (immunoglobulin heavy variable 3-30)
- PLOD1 (procollagen-lysine,2-oxoglutarate 5-dioxygenase 1)
- CD2 (CD2 molecule)
- TMPRSS15 (transmembrane serine protease 15)
- AGO1 (argonaute RISC component 1)
- AMD1 (adenosylmethionine decarboxylase 1)
- PIWIL1 (piwi like RNA-mediated gene silencing 1)
- OXTR (oxytocin receptor)
- TXN (thioredoxin)
- MATK (megakaryocyte-associated tyrosine kinase)
- AGO2 (argonaute RISC catalytic component 2)
- CD46 (CD46 molecule)

Gene list: rits complex
A protein complex required for heterochromatin assembly; contains an Argonaute homolog, a chromodomain protein, and at least one additional protein; named for RNA-induced initiation of transcriptional gene silencing. (Gene Ontology, GO_0030958)
